Gene list: membrane protein proteolysis
Species: Homo sapiens
Database: Harmonizome dataset GO Biological Process Annotations 2025
Description: The proteolytic cleavage of a transmembrane protein leading to the release of its intracellular or ecto-domains. (Gene Ontology, GO_0033619)
Link: http://amigo.geneontology.org/amigo/term/GO:0033619
Set type: biological process
Association: gene-biological process associations from curated gene annotations
Measurement: association by literature curation

Genes (35):
- SPPL2C (signal peptide peptidase like 2C)
- RET (ret proto-oncogene)
- MBTPS2 (membrane bound transcription factor peptidase, site 2)
- ADAM17 (ADAM metallopeptidase domain 17)
- PRTN3 (proteinase 3)
- DAG1 (dystroglycan 1)
- NCSTN (nicastrin)
- SPPL2A (signal peptide peptidase like 2A)
- RBMX (RNA binding motif protein X-linked)
- MBTPS1 (membrane bound transcription factor peptidase, site 1)
- MYH9 (myosin heavy chain 9)
- MMP7 (matrix metallopeptidase 7)
- APH1B (aph-1B gamma-secretase subunit)
- SPPL3 (signal peptide peptidase like 3)
- TMPRSS6 (transmembrane serine protease 6)
- CLPP (caseinolytic mitochondrial matrix peptidase proteolytic subunit)
- NAPSA (napsin A aspartic peptidase)
- PSENEN (presenilin enhancer, gamma-secretase subunit)
- APH1A (aph-1A gamma-secretase subunit)
- PRKCQ (protein kinase C theta)
- ADAM10 (ADAM metallopeptidase domain 10)
- HM13 (histocompatibility minor 13)
- AFG3L2 (AFG3 like matrix AAA peptidase subunit 2)
- BACE1 (beta-secretase 1)
- RHBDD1 (rhomboid domain containing 1)
- CTSH (cathepsin H)
- PARL (presenilin associated rhomboid like)
- PSEN1 (presenilin 1)
- ADAM9 (ADAM metallopeptidase domain 9)
- PSEN2 (presenilin 2)
- ERAP1 (endoplasmic reticulum aminopeptidase 1)
- BACE2 (beta-secretase 2)
- SPPL2B (signal peptide peptidase like 2B)
- ADAM19 (ADAM metallopeptidase domain 19)
- TGFB1 (transforming growth factor beta 1)
